GO term: tRNA pseudouridine(55) synthase activity
Species: Xenopus tropicalis
Database: Gene Ontology annotations
Description: Catalysis of the reaction: uridine(55) in tRNA = pseudouridine(55) in tRNA.
Identifier: GO:0160148
Parent terms: is a tRNA pseudouridine synthase activity
Aspect: molecular function
Evidence codes: IEA electronic annotation

Genes annotated directly (3):
- pus10 (pseudouridine synthase 10): enables, IEA
- trub1 (TruB pseudouridine (psi) synthase family member 1): enables, IEA
- trub2 (TruB pseudouridine (psi) synthase family member 2): enables, IEA
